phagocytic vesicle membrane
Homo sapiens, Harmonizome dataset GO Cellular Component Annotations 2025

The lipid bilayer surrounding a phagocytic vesicle. (Gene Ontology, GO_0030670)

Link: http://amigo.geneontology.org/amigo/term/GO:0030670
Set type: cellular component
Association: gene-cellular component associations from curated gene annotations
Measurement: association by literature curation

Genes (49):
ANXA3, APPL2, ATG12, ATG5, ATP6V0A1, ATP6V0A2, ATP6V0A4, ATP6V0B, ATP6V0C, ATP6V0D1, ATP6V0D2, ATP6V0E1, ATP6V0E2, ATP7A, B2M, CALR, CLEC4E, CYBA, CYBB, DMBT1, HFE, HLA-A, HLA-B, HLA-C, HLA-E,
HLA-F, HLA-G, HVCN1, MPEG1, MTMR4, PIK3C3, PIK3R4, PIKFYVE, PIP4P1, PIP4P2, RAB31, RAB7A, RAC2, SEC14L2, SEC14L3, SEC22B, SLC11A1, SLC15A2, SNAP23, STX4, TAPBP, TCIRG1, VAMP3, VAMP8
